Set: Cosavirus A VP1
Species: Homo sapiens
Database: Enrichr library Virus-Host PPI P-HIPSTer 2020
Set type: human proteins that interact, or are predicted to interact, with a virus or viral protein
Resource: http://phipster.org/

Genes (21):
- BRCA1 (BRCA1 DNA repair associated)
- ELAVL1 (ELAV like RNA binding protein 1)
- EZR (ezrin)
- FN1 (fibronectin 1)
- GRB2 (growth factor receptor bound protein 2)
- ICAM1 (intercellular adhesion molecule 1)
- NPM1 (nucleophosmin 1)
- PFAS (phosphoribosylformylglycinamidine synthase)
- SFN (stratifin)
- SIRT1 (sirtuin 1)
- SRC (SRC proto-oncogene, non-receptor tyrosine kinase)
- STAT1 (signal transducer and activator of transcription 1)
- STAT3 (signal transducer and activator of transcription 3)
- SUMO2 (small ubiquitin like modifier 2)
- VCAM1 (vascular cell adhesion molecule 1)
- YWHAB (tyrosine 3-monooxygenase/tryptophan 5-monooxygenase activation protein beta)
- YWHAE (tyrosine 3-monooxygenase/tryptophan 5-monooxygenase activation protein epsilon)
- YWHAG (tyrosine 3-monooxygenase/tryptophan 5-monooxygenase activation protein gamma)
- YWHAH (tyrosine 3-monooxygenase/tryptophan 5-monooxygenase activation protein eta)
- YWHAQ (tyrosine 3-monooxygenase/tryptophan 5-monooxygenase activation protein theta)
- YWHAZ (tyrosine 3-monooxygenase/tryptophan 5-monooxygenase activation protein zeta)
